Gene set: Vulvar Vestibulitis
Species: Homo sapiens
Database: Harmonizome dataset DisGeNET Gene-Disease Associations
Link: https://www.disgenet.org/browser/0/1/0/C0269084
Set type: disease
Association: gene-disease associations curated from genetic association studies
Measurement: genetic association by data aggregation from genome-wide association and other genetic association studies

Genes (10):
PTGS2, NLRP3, REN, IL1RN, ESR1, MBL2, GCH1, DHDDS, AR, CHPT1
